KMT2B (lysine methyltransferase 2B)
Homo sapiens, ChEA3 tissue library, adipose

Content: genes co-expressed with the factor in samples of this tissue

Co-expressed genes (300):
SIN3B, PTPN23, DENND4B, TJAP1, FHIP2B, PLXNB1, EML3, ABCA2, SETD1A, FBRSL1, ATN1, ARHGEF1, ULK1, TSC2, ZMIZ2, PCNX3, DNM2, MAPK8IP3, PITPNM2, PRR12, BAHCC1, MBD6, GIGYF1, SKI, LENG8,
CSNK1E, XAB2, TNK2, FBRS, PACS1, LRCH4, PRKD2, SGSM2, GAK, INF2, ANO8, MINK1, TUBGCP6, SEMA3F, TNS2, CHERP, BICRA, HSPG2, CROCC, EXD3, CRTC1, MLXIP, ATXN2L, LAMA5, SETD1B,
DGKZ, ZDHHC8, ARHGAP33, RTEL1-TNFRSF6B, PKD1P6, LTBP3, MED25, INPP5E, NBEAL2, MAFK, RFX1, MTA1, MED15, NYNRIN, CAMTA2, PACS2, CIC, DMWD, SMTN, ZNF276, ARHGEF17, TAOK2, CUL9, ZNF865, SNRNP70,
TBC1D22A, REXO1, PLXND1, MAP3K11, CNOT12, MZF1, PNPLA7, CDC42BPB, LRP5, SYVN1, LAMB2, AP2A2, SLC43A2, SOX18, ARID1A, MYO15B, MAN2C1, NPIPA1, BRD3, UBTF, SRRM2, POLR2A, BRD1, AC255361.1, NOTCH3,
CSNK1D, INAFM1, UPF1, MICAL3, PKD1, LIMS2, STK25, TCF7L1, PRRC2A, MYH14, SH2B1, TMEM259, HDAC10, HDAC7, ARRDC1, MAP3K6, RAB11B, CPSF1, EHD2, TNRC18, NISCH, NCOR2, PRRC2B, TAF1C, COL18A1,
FLYWCH1, KIF26A, DNAH1, NPDC1, GRK2, ACAP3, DAB2IP, SCAF1, RHOT2, PIEZO1, NOTCH1, ZBTB7A, NCKAP5L, BCL9L, PML, SF1, PHRF1, PATZ1, CHRD, AKAP17A, MGRN1, SLC8B1, SHANK3, SOX13, BCAM,
DOT1L, ZC3H3, CORO7, TYK2, ERF, SF3A2, CLCN7, LZTS2, RAI1, PNPLA2, TBC1D17, NPEPL1, RNF44, RAPGEF1, PER1, CNOT3, LTBP4, ECE1, DCHS1, EGFL7, KIFC3, FAM193B, ENGASE, SLC12A4, CABIN1,
MEF2D, INTS1, ZSCAN18, WDR90, GIT1, SYMPK, MLLT6, DCAF15, KIFC2, CASKIN2, JAG2, MIDEAS, SLC12A7, CCDC57, CPLX1, C1orf159, MLLT1, SCARF1, MYO7B, MIB2, UCKL1, RASIP1, HDAC4, MAML1, CDK10,
LZTR1, MRTFA, TBCD, GGA3, SH3GLB2, ACTN4, TBX2, INPPL1, RP11-274B21.3, NFIX, FOXP4, NFIC, RP11-274B21.4, HIP1R, CRIP2, KANK3, ZNF316, EME2, GALNS, NDOR1, TELO2, PTPRF, ARHGAP4, TMC6, XRCC3,
DOCK6, SGSH, PKD1P1, FLCN, RIPOR1, TNXB, TSPAN4, TBKBP1, HCFC1, TSNARE1, LDB1, EHMT1, SEMA4C, SAFB2, TNFRSF14, ADAMTS10, SORBS3, PNKP, NLRC5, NOXA1, SEC16A, TRIM8, ZNF213, VGLL4, RNF123,
KANK2, SCRIB, KDM4B, PHLDB1, LMF2, SNAPC4, CACTIN, HIC1, RARA, IFFO1, KLF2, TEPSIN, MIDN, MCF2L, ITGB4, WIZ, TINAGL1, RERE, SRRT, ABCA7, EHBP1L1, MED16, SCNN1D, GNAI2, SAMD4B,
RAB11FIP3, PLEKHG5, GSDMD, PHF2, TSC22D4, VWA1, MLXIPL, PPP1R13L, MYO18A, CDC42EP1, MUM1, HSF4, WASH2P, PIDD1, RHPN1, TRIM47, MYO1C, PIP5K1C, NHERF2, CLASRP, IDUA, RELA, SIPA1, RIN3, CTIF
